Gene list: KCNH7
Species: Homo sapiens
Database: Harmonizome dataset Pathway Commons Protein-Protein Interactions
Description: potassium channel, voltage gated eag related subfamily H, member 7. Voltage-gated potassium (Kv) channels represent the most complex class of voltage-gated ion channels from both functional and structural standpoints. Their diverse functions include regulating neurotransmitter release, heart rate, insulin secretion, neuronal excitability, epithelial electrolyte transport, smooth muscle contraction, and cell volume. This gene encodes a member of the potassium channel, voltage-gated, subfamily H. This member is a pore-forming (alpha) subunit. There are at least two alternatively spliced transcript variants derived from this gene and encoding distinct isoforms. [provided by RefSeq, Jul 2008] (NCBI Entrez Gene Database, 90134)
Link: http://www.ncbi.nlm.nih.gov/gene/90134
Set type: interacting protein
Association: protein-protein associations from low-throughput or high-throughput protein-protein interaction data
Measurement: association by data aggregation

Genes (1):
- GRB2 (growth factor receptor bound protein 2)
